IKZF1
Homo sapiens, Harmonizome dataset ChEA Transcription Factor Targets

IKAROS family zinc finger 1 (Ikaros). This gene encodes a transcription factor that belongs to the family of zinc-finger DNA-binding proteins associated with chromatin remodeling. The expression of this protein is restricted to the fetal and adult hemo-lymphopoietic system, and it functions as a regulator of lymphocyte differentiation. Several alternatively spliced transcript variants encoding different isoforms have been described for this gene. Most isoforms share a common C-terminal domain, which contains two zinc finger motifs that are required for hetero- or homo-dimerization, and for interactions with other proteins. The isoforms, however, differ in the number of N-terminal zinc finger motifs that bind DNA and in nuclear localization signal presence, resulting in members with and without DNA-binding properties. Only a few isoforms contain the requisite three or more N-terminal zinc motifs that confer high affinity binding to a specific core DNA sequence element in the promoters of target genes. The non-DNA-binding isoforms are largely found in the cytoplasm, and are thought to function as dominant-negative factors. Overexpression of some dominant-negative isoforms have been associated with B-cell malignancies, such as acute lymphoblastic leukemia (ALL). [provided by RefSeq, May 2014] (NCBI Entrez Gene Database, 10320)

Link: http://www.ncbi.nlm.nih.gov/gene/10320
Set type: transcription factor
Association: target gene-transcription factor associations from low-throughput or high-throughput transcription factor functional studies
Measurement: association by data aggregation

Genes (143):
- ADAMTS9 (ADAM metallopeptidase with thrombospondin type 1 motif 9)
- AIF1 (allograft inflammatory factor 1)
- AKR1E2 (aldo-keto reductase family 1 member E2)
- ANOS1 (anosmin 1)
- ARHGAP30 (Rho GTPase activating protein 30)
- ARHGEF3 (Rho guanine nucleotide exchange factor 3)
- ATP1A4 (ATPase Na+/K+ transporting subunit alpha 4)
- ATP2B4 (ATPase plasma membrane Ca2+ transporting 4)
- ATP6V0B (ATPase H+ transporting V0 subunit b)
- B3GALT4 (beta-1,3-galactosyltransferase 4)
- BMP1 (bone morphogenetic protein 1)
- C3orf36 (chromosome 3 putative open reading frame 36)
- CACNG8 (calcium voltage-gated channel auxiliary subunit gamma 8)
- CALD1 (caldesmon 1)
- CALN1 (calneuron 1)
- CAMK2A (calcium/calmodulin dependent protein kinase II alpha)
- CAPN12 (calpain 12)
- CCR6 (C-C motif chemokine receptor 6)
- CDRT4 (CMT1A duplicated region transcript 4)
- CDS1 (CDP-diacylglycerol synthase 1)
- CGGBP1 (CGG triplet repeat binding protein 1)
- CHRAC1 (chromatin accessibility complex subunit 1)
- CHRND (cholinergic receptor nicotinic delta subunit)
- CLCN2 (chloride voltage-gated channel 2)
- COCH (cochlin)
- COL18A1-AS1 (COL18A1 antisense RNA 1)
- CRYBA2 (crystallin beta A2)
- CTNS (cystinosin, lysosomal cystine transporter)
- CTTNBP2 (cortactin binding protein 2)
- CYP26B1 (cytochrome P450 family 26 subfamily B member 1)
- DCHS2 (dachsous cadherin-related 2)
- DDX51 (DEAD-box helicase 51)
- DNAAF11 (dynein axonemal assembly factor 11)
- DNAJC10 (DnaJ heat shock protein family (Hsp40) member C10)
- EFCAB12 (EF-hand calcium binding domain 12)
- EGR1 (early growth response 1)
- EMILIN3 (elastin microfibril interfacer 3)
- ENO2 (enolase 2)
- EPHA10 (EPH receptor A10)
- ERC2 (ELKS/RAB6-interacting/CAST family member 2)
- FAM43A (family with sequence similarity 43 member A)
- FTSJ1 (FtsJ RNA 2'-O-methyltransferase 1)
- FXYD6 (FXYD domain containing ion transport regulator 6)
- GABBR1 (gamma-aminobutyric acid type B receptor subunit 1)
- GDF10 (growth differentiation factor 10)
- GPR101 (G protein-coupled receptor 101)
- GPX3 (glutathione peroxidase 3)
- GPX7 (glutathione peroxidase 7)
- GRIN2C (glutamate ionotropic receptor NMDA type subunit 2C)
- GRM2 (glutamate metabotropic receptor 2)
- GTF2I (general transcription factor IIi)
- GUCA2A (guanylate cyclase activator 2A)
- HCN2 (hyperpolarization activated cyclic nucleotide gated potassium and sodium channel 2)
- HES7 (hes family bHLH transcription factor 7)
- HIGD1A (HIG1 hypoxia inducible domain family member 1A)
- HIRIP3 (HIRA interacting protein 3)
- HTR4 (5-hydroxytryptamine receptor 4)
- IKBKB (inhibitor of nuclear factor kappa B kinase subunit beta)
- IL6R (interleukin 6 receptor)
- INCA1 (inhibitor of CDK, cyclin A1 interacting protein 1)
- INKA2 (inka box actin regulator 2)
- IRF5 (interferon regulatory factor 5)
- IRX1 (iroquois homeobox 1)
- KCNC3 (potassium voltage-gated channel subfamily C member 3)
- KCNJ14 (potassium inwardly rectifying channel subfamily J member 14)
- KCNK2 (potassium two pore domain channel subfamily K member 2)
- KCNK4 (potassium two pore domain channel subfamily K member 4)
- KCNN2 (potassium calcium-activated channel subfamily N member 2)
- KDM3A (lysine demethylase 3A)
- KHNYN (KH and NYN domain containing)
- KMT5C (lysine methyltransferase 5C)
- KRT7 (keratin 7)
- L1CAM (L1 cell adhesion molecule)
- LCA5 (lebercilin LCA5)
- LCT (lactase)
- LHX2 (LIM homeobox 2)
- LMAN1L (lectin, mannose binding 1 like)
- LY6G5B (lymphocyte antigen 6 family member G5B)
- MARK2 (microtubule affinity regulating kinase 2)
- MEGF11 (multiple EGF like domains 11)
- MEIS2 (Meis homeobox 2)
- MRPS14 (mitochondrial ribosomal protein S14)
- MTCH1 (mitochondrial carrier 1)
- MUC4 (mucin 4, cell surface associated)
- NFKBIE (NFKB inhibitor epsilon)
- NHLH1 (nescient helix-loop-helix 1)
- NISCH (nischarin)
- NLGN3 (neuroligin 3)
- NPR1 (natriuretic peptide receptor 1)
- PADI3 (peptidyl arginine deiminase 3)
- PCNP (PEST proteolytic signal containing nuclear protein)
- PDGFRB (platelet derived growth factor receptor beta)
- PGD (phosphogluconate dehydrogenase)
- PHC2 (polyhomeotic homolog 2)
- PITPNM1 (phosphatidylinositol transfer protein membrane associated 1)
- PLXDC2 (plexin domain containing 2)
- PMF1 (polyamine modulated factor 1)
- POU2F2 (POU class 2 homeobox 2)
- PPP1R3B (protein phosphatase 1 regulatory subunit 3B)
- PPT2 (palmitoyl-protein thioesterase 2)
- PRDM12 (PR/SET domain 12)
- PRKAR2B (protein kinase cAMP-dependent type II regulatory subunit beta)
- PRKCD (protein kinase C delta)
- PRKCG (protein kinase C gamma)
- PTCHD1 (patched domain containing 1)
- PTGIR (prostaglandin I2 receptor)
- PTH1R (parathyroid hormone 1 receptor)
- PTPN18 (protein tyrosine phosphatase non-receptor type 18)
- PTPN6 (protein tyrosine phosphatase non-receptor type 6)
- RAB11A (RAB11A, member RAS oncogene family)
- RAB23 (RAB23, member RAS oncogene family)
- RAET1L (retinoic acid early transcript 1L)
- RBP1 (retinol binding protein 1)
- RFT1 (RFT1 glycolipid translocator homolog)
- RGS7 (regulator of G protein signaling 7)
- RIPK2 (receptor interacting serine/threonine kinase 2)
- RPL35A (ribosomal protein L35a)
- RRM2 (ribonucleotide reductase regulatory subunit M2)
- RUNX3 (RUNX family transcription factor 3)
- SCUBE3 (signal peptide, CUB domain and EGF like domain containing 3)
- SH3BP1 (SH3 domain binding protein 1)
- SIGLEC6 (sialic acid binding Ig like lectin 6)
- SLC18A3 (solute carrier family 18 member A3)
- SLC1A4 (solute carrier family 1 member 4)
- SLC25A35 (solute carrier family 25 member 35)
- SLC39A4 (solute carrier family 39 member 4)
- SLC4A2 (solute carrier family 4 member 2)
- SLC4A3 (solute carrier family 4 member 3)
- SLC52A2 (solute carrier family 52 member 2)
- SNCA (synuclein alpha)
- SOCS5 (suppressor of cytokine signaling 5)
- SORBS3 (sorbin and SH3 domain containing 3)
- SPIB (Spi-B transcription factor)
- SSC4D (scavenger receptor cysteine rich family member with 4 domains)
- TMEM92 (transmembrane protein 92)
- TP53I13 (tumor protein p53 inducible protein 13)
- TRPV2 (transient receptor potential cation channel subfamily V member 2)
- TUBB (tubulin beta class I)
- WNK3 (WNK lysine deficient protein kinase 3)
- ZCCHC24 (zinc finger CCHC-type containing 24)
- ZNF347 (zinc finger protein 347)
- ZNF839 (zinc finger protein 839)
- ZSWIM8 (zinc finger SWIM-type containing 8)
